Phenotype: Abnormal macrophage morphology
Species: Homo sapiens
Database: Human Phenotype Ontology gene annotations
Description: An abnormality of macrophages.
Identifier: HP:0004311
Synonyms: Abnormality of histiocytes; Abnormality of macrophages
Parent terms: is a Abnormal myeloid leukocyte morphology
Child terms with annotated genes: Sea-blue histiocytosis (5); Granulomatosis (13); Bone-marrow foam cells (5); Hemophagocytosis (18); Histiocytosis (6)

Genes with this phenotype in their diseases (2):
- SAMD9L (sterile alpha motif domain containing 9 like): Ataxia-pancytopenia syndrome (ORPHA:2585, frequent)
- SGCG (sarcoglycan gamma): Gamma-sarcoglycan-related limb-girdle muscular dystrophy R5 (ORPHA:353, frequent)

Further genes annotated to more specific terms (44):
- PIK3CG (phosphatidylinositol-4,5-bisphosphate 3-kinase catalytic subunit gamma)
- TLR8 (toll like receptor 8)
- HLA-DPB1 (major histocompatibility complex, class II, DP beta 1)
- CD27 (CD27 molecule)
- LIPA (lipase A, lysosomal acid type)
- MST1 (macrophage stimulating 1)
- PRTN3 (proteinase 3)
- SLC29A3 (solute carrier family 29 member 3)
- STX11 (syntaxin 11)
- STXBP2 (syntaxin binding protein 2)
- NHEJ1 (non-homologous end joining factor 1)
- SMPD1 (sphingomyelin phosphodiesterase 1)
- APOE (apolipoprotein E)
- NPC1 (NPC intracellular cholesterol transporter 1)
- GLB1 (galactosidase beta 1)
- GPR35 (G protein-coupled receptor 35)
- DNASE2 (deoxyribonuclease 2, lysosomal)
- ASAH1 (N-acylsphingosine amidohydrolase 1)
- NPC2 (NPC intracellular cholesterol transporter 2)
- ZNFX1 (zinc finger NFX1-type containing 1)
- PTPN22 (protein tyrosine phosphatase non-receptor type 22)
- RAB27A (RAB27A, member RAS oncogene family)
- CYBB (cytochrome b-245 beta chain)
- IKBKG (inhibitor of nuclear factor kappa B kinase regulatory subunit gamma)
- NCF1 (neutrophil cytosolic factor 1)
- RC3H1 (ring finger and CCCH-type domains 1)
- NCF2 (neutrophil cytosolic factor 2)
- LYST (lysosomal trafficking regulator)
- CTLA4 (cytotoxic T-lymphocyte associated protein 4)
- IFNGR1 (interferon gamma receptor 1)
- HAVCR2 (hepatitis A virus cellular receptor 2)
- TCF4 (transcription factor 4)
- NEU1 (neuraminidase 1)
- XIAP (X-linked inhibitor of apoptosis)
- UNC13D (unc-13 homolog D)
- CYBA (cytochrome b-245 alpha chain)
- CCDC91 (coiled-coil domain containing 91)
- SLC7A7 (solute carrier family 7 member 7)
- SH2D1A (SH2 domain containing 1A)
- HLA-DPA1 (major histocompatibility complex, class II, DP alpha 1)
- CBLB (Cbl proto-oncogene B)
- PRF1 (perforin 1)
- SEMA4D (semaphorin 4D)
- DOCK2 (dedicator of cytokinesis 2)
